GO term: chromosome, telomeric repeat region
Species: Saccharomyces cerevisiae S288C
Database: Gene Ontology annotations
Description: A complex of DNA and protein that seals the end of a chromosome. The telomeric repeat DNA consists of simple tandemly repeated sequences specific for each species. Typically one strand is G-rich and the other C-rich. The G-rich strand forms a 3'-terminal overhang, the length of which varies with species. The single strand overhang is bound by a variety of proteins, including telomere capping proteins that bind to the single-stranded DNA and seal the telomeric loop.
Identifier: GO:0140445
Parent terms: is a chromosome, telomeric region
Child terms with annotated genes: telomere cap complex (6)
Aspect: cellular component
Evidence codes: IBA biological aspect of ancestor

Genes annotated directly (2):
- RIF1 (DNA-binding protein RIF1): is active in, IBA
- RAD24 (Rad24p): is active in, IBA

Further genes annotated to more specific terms (5):
- CDC13 (telomere-binding protein CDC13)
- RAP1 (DNA-binding transcription factor RAP1)
- RIF2 (Rif2p)
- STN1 (Stn1p)
- TEN1 (Ten1p)
